Organism: Schizosaccharomyces pombe
Source: Gene Ontology annotations
Aspect: molecular function
Evidence codes: IBA biological aspect of ancestor; IEA electronic annotation

Genes annotated directly (2):
- nnt1: enables, IEA
- tae1 (AdoMet-dependent proline dimethyltransferase tae1): enables, IEA; IBA

GO term: N-terminal protein N-methyltransferase activity
Catalysis of the transfer of a methyl group from S-adenosyl-L-methionine (AdoMet) to the alpha-amino group of the N-terminal amino or imino acid residue of a protein substrate. For example, yeast Tae1p and mammalian family member METTL11A preferentially modify the N-terminal residue of substrates with the N-terminal sequence X-Pro-Lys, where X can be Pro, Ala, or Ser.
Identifier: GO:0071885
Parent terms: is a protein methyltransferase activity; is a S-adenosylmethionine-dependent methyltransferase activity
